# PMC10349994-media-1.xlsx-Differentially IFN-responsive-Up In D21 And T21

Organism: Homo sapiens
Source: Enrichr library Rummagene signatures
Set type: gene sets mined from supplementary tables of open-access papers
Resource: https://rummagene.com/

Labelled up (993):
PANX1, CEBPA, SLFN13, SLCO5A1, CEBPB, GNL3, SCHIP1, MOV10, BST2, PCNX1, KCNK1, FZD3, KLHDC2, GSDMD, TRIM56, GPR141, SYNE3, SLIT1, CERK, INTS12, ZC3H3, SHROOM3, IRF8, CYB5R5, ATXN7,
DCBLD1, TNPO2, TRIM25, NUDT4, EDNRA, TAF4B, NUDT13, GPER1, UBOX5, PRX, TMX4, MPHOSPH8, CCZ1, TBKBP1, TNRC6B, EEIG1, CHKB, H6PD, BAZ2A, UBFD1, KLF10, CARD6, INKA2, LONRF1, TOR1AIP1,
CPT1B, RIMBP3, ISG20L2, ARHGAP27, L3MBTL3, PAWR, FAM193B, PITPNC1, GABARAPL3, LGALS9, FAM161A, KLHL14, CYRIA, TLK2, SIGLEC16, COL4A4, IL15RA, STAT1, BMP8B, ABCB9, CNR1, BPGM, MYBL1, FGR, TEX261,
C4B, AFTPH, TEP1, GBP5, PDE4A, CHMP5, PMEPA1, RC3H2, P2RX4, RRBP1, EEIG2, SLC16A14, ING2, STAT3, SPINT1, LAT2, EZH2, SLC9A8, FCRLB, IL7R, RNF213, GMCL2, P2RY1, DYNLT1, CXCL9,
CHST12, PCYT1A, RCL1, TNF, TOR4A, ADGRF3, PLEKHF2, USP41P, GSTK1, MATN4, CDC26, MPEG1, SSBP4, PHF11, GRAMD4, SOD2, LITAF, PRRT2, ETNK1, MED15, GPR183, ZFP36, IFIT2, NAGK, XRN1,
SAMD9L, RMDN3, KLF5, GIPC2, STX6, RNF111, DDHD1, GPCPD1, KLHDC7B, DRC4, LGALS9B, RAPGEF5, PLPP1, TGFB1, NR3C1, KDSR, TRAF5, ADORA2A, CDIPT, IFITM3, CCPG1, SLC25A44, SLC25A30, UBALD2, SLA,
FBXO7, RFX3, CDK19, MVP, GATD3, FHL3, FANCC, CALM1, ANXA2R, STUM, MAFF, FBXO25, CTNNB1, RNASEL, MYCL, CXCL11, MTMR10, OTUD4, PPP3CC, JAK2, RNF114, LRRC25, LIMK2, PRKCH, ILK,
MTF1, NOMO3, EIF4A3, GBP1, RTL3, XCL2, SAMD5, TASOR2, USF1, RBMX2, PRPSAP2, CBX7, ELF4, STX18, APOBEC3B, TMEM41A, IL16, RIMBP3C, TNFRSF13C, PLA2G12A, UBE4B, SIDT1, STOML1, KLF13, MYH7,
NEURL3, ETV6, NEDD9, P2RY10, BCL3, IL12RB2, HIBCH, APOL3, PI4K2A, LBH, NAA60, FAM91A1, TMEM154, TMEM63B, RIPK2, PARP14, WDR64, KDM6A, DTNBP1, GZF1, NUB1, TIMD4, SOX4, ZNF48, CALD1,
KCP, DNAAF2, TRIM21, B3GALNT2, TGFBR3, RHBDD1, IFI35, FAM43A, GUCD1, EVI2B, GCSAM, NAA25, CCNG2, CCDC134, CSF1, TMEM179B, TMEM140, ACSL5, OLFM2, IL10, KDM4A, MEGF9, ABCB1, CASP5, CD38,
TXNL4B, IER5, SP140L, NHLRC3, ZBTB1, JMJD6, RNF115, GCLM, ARSK, RUNX3, SEMA4B, FNDC3B, NLRC3, IKZF3, LACTB, APOBR, GADD45A, CISH, LPIN2, PXK, CITED2, FNDC11, CXXC4, SRRM1, HNRNPA1,
TCEANC2, GBP2, ARHGEF37, ABI2, STN1, SLC16A10, TULP3, TFEC, MEF2C, SLC25A22, ZNF710, TMEM14C, TIA1, DDI2, TMEM14DP, POLR3A, SH3BP2, NMI, LDLRAD2, SLC33A1, ST3GAL1, ANKRD34A, PSMB8, CD79B, ETHE1,
KMT2A, ATP2B4, MOB3C, GCH1, CXCL10, PSME2, TCIRG1, ANKFY1, CDR2, EAF1, CD72, GTPBP8, DNAJA1, RGS1, IQCE, SCIMP, DUSP5, PRDM1, CXXC5, CMPK2, SLC66A1, DDR1, LAMP3, NAB2, SECTM1,
MARCKS, NAXD, IRF7, USP18, SCO1, SRPRA, DNMBP, ACIN1, SLC25A34, CLMN, UNC119B, PIM1, TMUB2, CLSTN3, RUNX1, GAS6, ZNFX1, BATF2, TAPBPL, IFI44, SIK3, TSR1, UBA7, MARK2, AIM2,
SOCS3, RUFY4, DENND5A, CD19, KCTD7, SLFN12, ZC3H7B, NLRC5, P2RX7, TAF8, NANOS1, TRAFD1, MCU, ISOC1, MUC1, HDAC4, LDLR, FAM174B, STIM1, SYPL1, ADIPOR2, APOL4, MITD1, UBE3B, RSAD2,
C4A, KIFBP, RGL1, APOBEC3F, ARMH1, KTI12, SEC14L2, GIMAP7, ADAR, AFF1, LARP4B, EVI2A, N4BP3, CDKN1A, APOL6, TRIM8, MAP10, TENT4A, PIAS2, XBP1, ECM1, RHOBTB3, ELOVL7, BMP8A, GALT,
EPSTI1, MAX, GDPGP1, CORO1C, TSC22D1, CEPT1, FAM222B, TBX21, DOK2, RNASE6, PRAG1, UBE2H, GNG2, IRS1, MIEF2, OPRK1, SLC7A7, KATNAL1, FYN, TBX19, NTRK2, JAK3, ORMDL3, CTSO, CNOT4,
SDE2, GBP7, MRPL32, DYRK2, SLC5A3, MGAT5, DOP1A, PHACTR4, TAP2, PRRG4, MRPL44, SHFL, TSC22D3, CNNM4, RALB, SYNRG, HNRNPF, SPATS2, MOAP1, ABHD16A, MIOS, MCL1, ZNF655, MLLT6, PTK2B,
SGMS1, CYTH4, CDC42SE2, SLAMF8, CES2, SMPDL3B, SIK2, FAM220A, RNF31, CTRL, TOP1, IFI27L1, AMER1, OAS2, ATP6V1B2, PHACTR1, LINS1, ASCC2, UBD, SLAMF1, CTSA, GPAM, RESF1, SLFN11, LRIG1,
FBXO6, MEOX1, RNF24, SART3, PDCD4, JMY, MIIP, TXLNA, DNPEP, CIBAR1, CD109, IRF1, ATF3, COG1, KMT2B, SCO2, METTL21A, BRD2, ABCD2, IFITM1, CD274, FAM217B, KLHL24, ACSS2, BLCAP,
RMC1, PDIA3, PSMA5, BBX, TMEM51, ZNF112, RMI2, MARF1, CNDP2, CYBRD1, CEP57, SP140, SESN3, ASXL2, CDON, VMP1, CCDC112, DHX8, TK2, SLC2A3, RTP4, FAM220BP, MDGA1, DOCK10, PSMB9,
PEX11B, PLAGL2, FNBP4, RIMBP3B, MAP3K12, KCMF1, MAP3K1, CALHM2, GPR25, SLC31A2, NAPA, STK32C, VSIR, BCL2L14, BAZ1A, TP53BP2, TMEM14B, WDFY1, FIG4, ZNF267, LAP3, PLEKHH3, NOMO1, HNRNPA1L2, INAFM1,
PGPEP1, CEP192, STRN4, SNX30, SLFN5, ZFAND5, SORBS2, CSNK1G1, SETD2, RHNO1, L3HYPDH, BTN2A2, DBP, LRRC61, XKR8, INPP5B, SAMHD1, TFAP2E, TBC1D12, OGFR, TGFB3, HOMEZ, PGLYRP4, TESK2, LIPH,
CLIP1, ANAPC16, LAG3, DCP1A, ETS2, GABARAPL1, STX11, CNOT3, LMO4, TARS3, SHISA3, ZC3H14, LDLRAP1, INKA1, TP53INP1, HAPLN3, XAF1, INPP1, WTAP, SIGLEC10, MMP25, SMG1, SNX25, DTX3L, KIAA0040,
TCEAL8, ACP6, ZBTB17, ZFYVE26, RAB29, LRRC3, MED28, JARID2, LATS1, CHST2, B4GALT1, MYO1E, CREBRF, CBX8, IL18BP, NOMO2, CREM, AP1S3, PIK3R1, FMO4, ZRSR2P1, LGALS3BP, NXPE3, TSPAN17, CARS1,
ENPP2, MAP3K14, OSBPL9, MAP2K3, GPLD1, EEF2K, DRAM2, MICA, ALPK1, IL12A, CSF3R, ISG20, SLC2A14, PTPN2, USP48, EYA3, TLR7, CUEDC1, IFNGR1, C4B_2, CHSY1, RBMX, EPHB6, FBXL20, FBH1,
GOLIM4, CNGA4, IRF9, BTLA, SLC25A28, ATRNL1, SGPP2, POPDC1, PARP10, SFMBT2, TAP1, TM9SF4, TMEM222, GNB4, FRAT2, SEC24A, IFITM2, CEP104, B3GNT8, SIK1, MNDA, MAU2, CASP7, DAAM1, SAMD4B,
STX17, PARP12, ZNF445, GBP4, ICAM1, KLF7, EPB41L4B, MSRB1, NUDT15, TNS3, USP42, APOL1, BCAT1, MED13L, GABARAPL2, UGDH, IFI30, MYCLP1, IFIT3, LEMD2, NT5E, IRF2, ID3, CD6, ADPRS,
BTN2A1, BCL6, ZRSR2, TIGD2, GMCL1, TOR3A, CEP68, PPP3CA, BICRA, KCTD14, KCNN3, TDRD7, PCNX3, SNX9, WWC1, TMEM14EP, SP100, RDH14, SMIM14, DAPK2, TASL, LPAR1, NEXN, CASZ1, NFIX,
ARRDC3, HSD3B7, APLF, B4GALT3, NDUFAF6, OASL, AHR, SLC35H1, CBX2, LPAR5, TMEM106A, MIDEAS, C1R, ADPGK, CHD8, WAS, FZD5, PGAP1, KCTD12, TYMP, DDX60, PSEN2, SLC9B2, TBC1D10C, CACNA1A,
TNFRSF11A, MLKL, ENDOD1, PLEKHA1, FLCN, CERS2, GBP3, DHX35, TET1, PARP8, RIPK4, CPPED1, SIGLEC6, GLIPR1, RNF125, CCSER2, SNX22, RABEP2, TRIM14, MNX1, PIP4P1, NECAP1, JADE1, RAB9A, PLEKHM2,
MAPK14, ZNF697, KPTN, BLOC1S5, SLC35F6, PUS3, MLX, ATP2B1, TLE3, SEC14L1, ARHGEF11, NUCB1, CCDC110, GPR135, TMEM35B, SOCS1, ARHGAP24, APOL2, PTPN22, MYD88, SLC71A1, AGPAT3, TOMM40L, USP6NL, LMF2,
MX2, BTG1, SBNO2, IFI27L2, SUN2, CASP4, HNRNPA1L3, BATF3, STARD8, PSMA2, NCK2, APOBEC3H, BANP, FBXO10, GTPBP1, RORA, TRIM13, SPACDR, PBXIP1, ARHGEF3, CCDC9, SLC37A1, PTPN1, CHST10, RGS19,
HEG1, SGSH, REXO1, ST3GAL4, RETREG2, NFKB1, TNFSF10, CCZ1B, BIK, RNF122, TNFRSF19, MCOLN2, CMTR1, IFI44L, ATXN1, HINFP, SLC41A2, RGCC, TIPE2, ZC3HAV1, HM13, DNAJC5B, LGALS9C, HSBP1L1, NPC1,
LYSMD4, SIT1, SLC6A4, CCDC126, MICB, HELB, PHLDA1, GCNT2, INIP, KIF1B, PAPSS2, TLR9, RIGI, BTN2A3P, CORO2A, APOBEC3G, STAU1, RPA2, KCNC4, ARHGAP30, PML, ST6GALNAC4, TPST2, TRIM26, NDST2,
RAB35, FRMD6, OAS1, CCSAP, CXCR5, GADD45B, RAD9A, BAK1, TNFSF13B, SAMD4A, XCL1, NUDCD1, HYCC1, MX1, B4GALT5, RBCK1, KANK2, CCND2, PLEC, PRPF3, PLAT, LMTK2, DRAM1, DIPK2A, APOBEC3D,
PER1, RBM4, PLSCR1, POLR3D, CD33, SETDB1, UBE2L6, SSTR3, RERE, KARS1, IRAK2, SEPTIN4, PYHIN1, HK1, RHEBL1, THEMIS2, STAT2, SUSD6, FBXL3, DESI1, TRAPPC14, TRIM69, WDR25, FHAD1, SV2B,
IL23A, HYLS1, PTGR3, IL27RA, PANK1, MARCHF3, REST, ABLIM1, CHST7, FZD2, TAPBP, CGAS, PLXNC1, ITK, DEPDC7, TPBG, SLFN12L, BICDL1, IRF5, FAM117B, ANK2, SIGLEC11, SNX4, DENND2B, IGSF9B,
CISD2, GLIPR2, PARP9, DDX23, WARS1, LDLRAD4, ENC1, RBM22, ERMP1, SCYL3, EFR3B, TGM2, SNAI3, OAS3, SPIB, RBM4B, DAB2IP, PSMB10, PIM2, ASPHD2, GOSR2, NEIL3, HELZ2, CCL25, IGFLR1,
DDIT4, FCHSD2, SACK1D, THTPA, SNX27, FAM168A, ZFP30, SP110, MR1, DNAH8, AMIGO1, IFI27, SOS2, PLEKHG6, PGS1, HGF, TBCC, SERPING1

Study: PMC10349994
